Gene list: PMC7710720 F2
Species: Homo sapiens
Database: Enrichr library PFOCR Pathways 2023
Study: PMC7710720
Set type: genes read from a pathway figure of a published paper
Resource: https://pfocr.wikipathways.org/

Genes (10):
CDC42, EGR1, ELK1, JUN, MYC, NTS, NTSR1, RAF1, SP3, SRC
